Adult Desmoplastic Small Round Cell Tumor
Homo sapiens, DisGeNET, all sources

UMLS: C1332199
Class: Neoplastic Process

Score 0.1 to 0.3 (2):
- EWSR1 (EWS RNA binding protein 1)
- WT1 (WT1 transcription factor)

Score below 0.1, mostly text-mined (30):
SS18, SYT1, CIC, BCOR, CD6, DES, ERG, ETV1, ETV4, FOXO1, FLI1, FUS, IGF1R, NFATC2, NKX2-2, PAX3, PAX7, PDGFA, SMARCB1, SSX1, SSX2, TSPAN7, NES, PATZ1, CCNB3,
MUC16, SLC29A4, SSX2B, TEC, DUX4
